microRNA: mmu-miR-3078-3p
Species: Mus musculus
Database: DIANA-TarBase v9

Targets supported by HITS-CLIP (5):
- Chac1 (ChaC, cation transport regulator 1)
- Rock1 (Rho-associated coiled-coil containing protein kinase 1)
- Snx18 (sorting nexin 18)
- Sqstm1 (sequestosome 1)
- Trp53inp1 (transformation related protein 53 inducible nuclear protein 1)
